microRNA set: leukotriene-C(4) hydrolase (GO:0002951)
Species: Homo sapiens
Database: miEAA, GO Annotations indirect mature

microRNAs (2):
- hsa-miR-335-5p
- hsa-miR-346
